GO term: cholesterol O-acyltransferase activity
Species: Macaca mulatta
Database: Gene Ontology annotations
Description: Catalysis of the reaction: acyl-CoA + cholesterol = a cholesterol ester + CoA.
Identifier: GO:0034736
Synonyms: acylcoenzyme A:cholesterol O-acyltransferase activity
Parent terms: is a sterol O-acyltransferase activity
Aspect: molecular function
Evidence codes: IBA biological aspect of ancestor; IEA electronic annotation

Genes annotated directly (2):
- SOAT2 (sterol O-acyltransferase 2): enables, IBA; IEA
- SOAT1 (sterol O-acyltransferase 1): enables, IBA; IEA
